Set: L-Tyrosine (HMDB00158)
Species: Homo sapiens
Database: Enrichr library HMDB Metabolites
Set type: enzymes and proteins linked to a metabolite
Resource: http://www.hmdb.ca/downloads

Genes (12):
- EGFR (epidermal growth factor receptor)
- FGFR1 (fibroblast growth factor receptor 1)
- GOT1 (glutamic-oxaloacetic transaminase 1)
- GOT2 (glutamic-oxaloacetic transaminase 2)
- PAH (phenylalanine hydroxylase)
- TAT (tyrosine aminotransferase)
- TH (tyrosine hydroxylase)
- TPO (thyroid peroxidase)
- TTL (tubulin tyrosine ligase)
- TYR (tyrosinase)
- YARS1 (tyrosyl-tRNA synthetase 1)
- YARS2 (tyrosyl-tRNA synthetase 2)
